# MAP4K2 (mitogen-activated protein kinase kinase kinase kinase 2)

Organism: Homo sapiens
Source: KEA3, GTEx.coexp library
Content: genes co-expressed with the kinase across GTEx samples

Co-expressed genes (299):
ABI3, ACAP1, ADA2, ADAM8, ADGRG5, AKNA, ANKRD13D, ANKRD44, ANP32A, ANXA2R, AOAH, APOBEC3D, APOBEC3G, APOBEC3H, ARAP1, ARHGAP25, ARHGAP30, ARHGAP4, ARHGAP45, ARHGAP9, ARHGEF1, ARID3A, ARID3B, ARRB2, ATG16L2,
BATF, BIN2, BTK, BTN3A1, BTN3A2, C11orf21, CARD11, CARD9, CARMIL2, CCDC88B, CCND3, CCR4, CCR5, CD101, CD180, CD2, CD244, CD247, CD27, CD28, CD300A, CD300LB, CD37, CD3D, CD3E,
CD3G, CD40LG, CD5, CD52, CD53, CD6, CD7, CD79B, CD86, CD8A, CD8B, CD96, CDC42SE2, CEACAM21, CEACAM3, CERKL, CFP, CHST11, CNPY3, CNR2, CORO1A, CORO7, COTL1, CRTC2, CSK,
CXCR3, CXCR5, CYBA, CYBB, CYBC1, CYTH1, CYTH4, CYTIP, DEF6, DENND1C, DENND2D, DOCK2, DOCK8, DOK2, DOK3, EOMES, FASLG, FCHO1, FCMR, FERMT3, FGD3, FMNL1, GFI1, GIMAP2, GMIP,
GNAI2, GNGT2, GPR132, GPR171, GPR174, GPR65, GPSM3, GRAP, GRAP2, GRK2, GRK6, GVINP1, GZMK, GZMM, HBA2, HBB, HCP5, HCST, HLA-A, HLA-B, HLA-DOB, HLA-F, HSH2D, ICOS, IFI30,
IFNAR2, IKZF1, IL10RA, IL12RB1, IL16, IL24, IL27RA, IL2RB, IL2RG, INPP5D, IRF7, ISG20, ITGAL, ITGAX, ITGB2-AS1, ITGB7, ITK, JAK3, KCNA3, KIF21B, KLHL6, KLRB1, KLRD1, KLRK1, LAPTM5,
LAT2, LAX1, LCK, LCP2, LILRA4, LILRB1, LIMD2, LINC00426, LINC00528, LINC00861, LINC01215, LINC02361, LPXN, LRFN1, LSP1, LST1, LTB, LY86, LY9, LYN, MAP4K1, MDS2, MFNG, MICB, MIR3667HG,
MOB3A, MYO1G, NAPSB, NCF1, NCF1B, NCF1C, NCKAP1L, NCR1, NCR3, NDOR1, NFKBID, NLRC3, NLRC5, NRROS, NUP210, ORAI2, OTUD5, P2RY8, PARP8, PARVG, PATL2, PCED1B-AS1, PDCD1, PDE6G, PIK3CD,
PIK3CG, PIK3R5, PILRA, PLCB2, PLCG2, PLEK, POU2F2, PRAM1, PREX1, PSMB10, PSMB8-AS1, PSMB9, PSTPIP1, PTPN22, PTPN6, PTPN7, PTPRC, PTPRCAP, PYHIN1, RAC2, RASAL3, RASGRP2, RELT, RGS19, RHOF,
RHOG, RHOH, RIN3, RINL, RNASET2, RNF166, RPS6KA1, RUBCNL, RUNX3, SAMD3, SAP25, SASH3, SCIMP, SCML4, SEPTIN1, SH2D1A, SH2D2A, SH2D3C, SHISAL2A, SIDT1, SIPA1, SIRPG, SIT1, SKAP1, SLA2,
SLAMF6, SLC2A6, SLFN12L, SNX20, SP110, SP140, SPN, ST8SIA4, STK10, STK4, SYK, SYTL3, TAGAP, TASL, TBC1D10C, TBX21, TCF7, TCIRG1, TGFB1, THEMIS2, TIGIT, TMC6, TMC8, TMEM156, TMIGD2,
TNFRSF13C, TNFRSF9, TNFSF8, TRAF3IP3, TRAT1, TRPV2, TSPAN32, TSPOAP1-AS1, TTC24, TXK, TYK2, UBASH3A, UCP2, UNC119, UNC13D, USF1, VAV1, WAS, WDFY4, WIPF1, ZAP70, ZBP1, ZC3H12D, ZNF831
